Set: antineutrophil cytoplasmic antibody; (anca)-associated vasculitis
Species: Homo sapiens
Database: Harmonizome dataset GAD Gene-Disease Associations
Description: disease cluster belonging to disease group immune (Genetic Association Database)
Set type: disease
Association: gene-disease associations curated from genetic association studies
Measurement: genetic association by data aggregation from genome-wide association and other genetic association studies

Genes (7):
- CTLA4 (cytotoxic T-lymphocyte associated protein 4)
- FCGR2B (Fc gamma receptor IIb)
- FCGR3A (Fc gamma receptor IIIa)
- FCGR3B (Fc gamma receptor IIIb)
- HLA-DRB1 (major histocompatibility complex, class II, DR beta 1)
- TNF (tumor necrosis factor)
- TNFRSF1B (TNF receptor superfamily member 1B)
